# ventricular cardiac muscle tissue development (GO:0003229)

Organism: Mus musculus
Source: miEAA, GO Annotations indirect mature

microRNAs (21):
mmu-miR-181a-5p, mmu-miR-181b-5p, mmu-miR-181c-5p, mmu-miR-181d-5p, mmu-miR-1894-5p, mmu-miR-1a-3p, mmu-miR-326-3p, mmu-miR-329-3p, mmu-miR-330-5p, mmu-miR-340-5p, mmu-miR-3473c, mmu-miR-34b-3p, mmu-miR-362-3p, mmu-miR-377-3p, mmu-miR-3971, mmu-miR-466f-3p, mmu-miR-466i-3p, mmu-miR-467f, mmu-miR-669f-3p, mmu-miR-760-5p, mmu-miR-9-5p
